# synaptic vesicle exocytosis

Organism: Danio rerio
Source: Gene Ontology annotations
Aspect: biological process
Evidence codes: IBA biological aspect of ancestor; IEA electronic annotation; ISS sequence or structural similarity

Fusion of intracellular membrane-bounded vesicles with the pre-synaptic membrane of the neuronal cell resulting in release of neurotransmitter into the synaptic cleft.

Genes annotated directly (6):
- cadps2 (calcium dependent secretion activator 2): involved in, IEA
- cadpsa (calcium dependent secretion activator a): involved in, IEA
- cadpsb (calcium dependent secretion activator b): involved in, IEA
- cplx1 (complexin 1): involved in, IBA
- otofa (otoferlin a): involved in, ISS
- snapin (SNAP associated protein): involved in, IBA

Further genes annotated to more specific terms (17):
rims3, snap25a, syt1a, syt5b, syt13, snap25b, snap29, snap23.2, syt11a, syt7a, snap23.1, stxbp1a, sv2a, snap47, syt2a, syt11b, syt2b

Identifier: GO:0016079
Parent terms: is a regulated exocytosis; is a establishment of localization in cell; is a vesicle-mediated transport in synapse; is a signal release from synapse; part of neurotransmitter secretion; part of synaptic vesicle cycle
Child terms with annotated genes: synaptic vesicle priming (9); synaptic vesicle fusion to presynaptic active zone membrane (6); calcium ion-regulated exocytosis of neurotransmitter (1); calcium-dependent activation of synaptic vesicle fusion (8)
